Compound: Phenantrenequinone
Species: Homo sapiens
Database: Probes & Drugs

Targets (38):
- ABHD5 (abhydrolase domain containing 5, lysophosphatidic acid acyltransferase): biochemical pActivity 5.19
- ALDOA (aldolase, fructose-bisphosphate A): biochemical pActivity 6.05
- APAF1 (apoptotic peptidase activating factor 1): biochemical pActivity 6.26
- ATG4B (autophagy related 4B cysteine peptidase): biochemical pActivity 5.9
- BCHE (butyrylcholinesterase): biochemical pActivity 6.72
- BLM (BLM RecQ like helicase): biochemical pActivity 4.7
- CES2 (carboxylesterase 2): biochemical pActivity 7.28
- DNAB: biochemical pActivity 4.99
- F12 (coagulation factor XII): biochemical pActivity 7.28
- FBXO3 (F-box protein 3): biochemical pActivity 5.95
- GALK1 (galactokinase 1): biochemical pActivity 5.72
- HTT (huntingtin): biochemical pActivity 5.55
- ISPE: biochemical pActivity 5.58
- KDM4E (lysine demethylase 4E): biochemical pActivity 5.45
- KMT2A (lysine methyltransferase 2A): biochemical pActivity 4.55
- LMNA (lamin A/C): biochemical pActivity 5.5
- MAOA (monoamine oxidase A): cellular pActivity 5.72
- MAPK1 (mitogen-activated protein kinase 1): biochemical pActivity 5.45
- MAPT (microtubule associated protein tau): biochemical pActivity 5.7
- MEN1 (menin 1): biochemical pActivity 5.05
- NCOR2 (nuclear receptor corepressor 2): biochemical pActivity 5.74
- NPSR1 (neuropeptide S receptor 1): biochemical pActivity 5.5
- PLCG1 (phospholipase C gamma 1): biochemical pActivity 5.2
- PLIN5 (perilipin 5): biochemical pActivity 5.19
- POLB (DNA polymerase beta): biochemical pActivity 4.8
- PPARG (peroxisome proliferator activated receptor gamma): biochemical pActivity 5.74
- PTPRC (protein tyrosine phosphatase receptor type C): biochemical pActivity 5.84
- RAD51 (RAD51 recombinase): biochemical pActivity 5.13
- RECQL (RecQ like helicase): biochemical pActivity 4.4
- RORC (RAR related orphan receptor C): biochemical pActivity 5.6
- S100A4 (S100 calcium binding protein A4): biochemical pActivity 5.42
- S1PR1 (sphingosine-1-phosphate receptor 1): biochemical pActivity 5.3
- S1PR4 (sphingosine-1-phosphate receptor 4): cellular pActivity 5.69
- SKA: biochemical pActivity 5.9
- TDP2 (tyrosyl-DNA phosphodiesterase 2): biochemical pActivity 5.72
- TERT (telomerase reverse transcriptase): cellular pActivity 5.8
- TGR: biochemical pActivity 5.75
- THRB (thyroid hormone receptor beta): biochemical pActivity 5.4
